# NONHSAG051524

Organism: Homo sapiens
Source: miEAA, NPInter mature

microRNAs (3):
- hsa-miR-134-5p
- hsa-miR-9-5p
- hsa-miR-3118
